Organism: Homo sapiens
Source: Harmonizome dataset PFOCR Pathway Figure Associations 2024
Set type: pathway
Association: protein-pathway associations extracted from figures in published literature
Measurement: association by literature curation

Genes (15):
BATF, BCL10, CARD11, CD28, CUL5, FOXP3, GATA3, IRF4, LTBR, MALT1, PRDM1, RELA, SOCS1, SOCS3, TOX

Gene list: PMC10996278__F6
Critical genes and signalling pathways engage in T cell anti-tumour responses (Pathway Figure Optical Character Recognition, )
Study: PMC10996278
Link: https://pfocr.wikipathways.org/figures/PMC10996278__F6.html
